Transcription factor: Dbp (D site albumin promoter binding protein)
Species: Mus musculus
Database: DoRothEA, low-confidence levels D and E
Confidence scale: A (highest, curated) to E (lowest, predicted from motifs or co-expression)

Confidence E, positive mode of regulation (1047):
Tomm40l Dhx37 Cdk18 Trappc6a Mapk1ip1 Ppp1cc Ttpal Eef1e1 Slc25a12 Nid1 Taf7l Fbxo3 Lrsam1 Olfml1 Lmnb1 Ifnk Furin Cep128 Or4c12 Sh3glb2 Ppp2r1b Adh1 Clybl Mrpl55 Ube3c
Tmem68 Sdhaf1 Sufu Cd163 Ms4a3 Rgr Abhd5 Plxnc1 Dglucy Idnk Nup98 Sag Or5d36 Txndc15 Mef2a Ccdc86 Cdv3 Pou2af3 Gnpnat1 Sumo2 Or10ag54 Mff Il1r2 Kif22 Dio2
Coq10b Mettl25 Hmgcr Smad1 Cyp3a16 Ermap Wdr74 Ehmt2 Twnk Pcsk1 Slc25a18 Sh3gl2 Jmjd1c Hdgf Ralgds Pwp2 Ipo7 Ca11 Jakmip3 Gper1 Bbs2 Trim45 Nampt Cyp3a59 Fpr1
Prepl Pxmp4 Ninl Rnaset2b Ptpru Nolc1 Gstm7 Pagr1b Brwd1 Caps2 Ncbp2 Spata7 Atp1b2 Nrxn1 Bysl Tex11 Psmd7 Smim9 Sort1 Agbl2 Rb1cc1 Cct2 Nipsnap1 Cldnd1 Ndst3
Cyp3a13 Ciart Birc6 Hps6 Nrg3 Sec31a Arid2 Epdr1 Ep300 Mllt1 Abca8b Gamt Itgam Mcmbp Slc25a32 Slc23a1 Pik3c2a Or5d14 Naa60 Bcl7c Ear1 Tmem19 Vat1 Ndufb3 Cxxc5
Tef Cyp3a25 Ppfia4 Glrb Gprasp2 Rcan2 Phc2 Dcaf13 Mill2 Ces1d Wrn Strap Ace Smim1 Upp2 Prmt7 Dph3 Amt Mamstr Snapc1l Adamtsl2 Or2f2 Riok3 Pik3ip1 Ptch1
Cyp3a57 Ppm1l Stkld1 Patj Ppfibp1 Ceacam10 Lrrcc1 Or10ag56 Aga Ptpn21 Nptx2 Dnajc3 Tmem80 Lrrc59 Eloa Rnase2b Galm Nfyc Spns3 Rev1 Ipo5 Plekhb2 Triqk Cyp20a1 Ncor1
Or8h7 Fgf14 Lats2 Samhd1 Epas1 Ing4 Seh1l Ran Ambra1 Adam17 Fbxo15 Ccpg1 Rmnd1 Slitrk1 Ackr1 Irf2bp1 F3 Zfp638 Tmem219 Mief2 Pop1 Adgrf4 Il11ra2 Wnt4 Ell2
Spag16 Khk Baz1b Slc7a6 Srsf11 Ypel3 Gusb Ogt Slc17a2 4933405L10Rik Entpd2 Vegfb Psme4 Sult1c1 Apba3 Chad Zfp706 Syngr1 Zfp362 Nr1d1 Chuk Atf6 Or10j3b Slc39a14 Adck2
Zfp449 Tubg2 Serp1 Cdx1 Fndc4 Dyrk1b Qtman Uggt1 Ecpas Ephx2 Foxl2 Or4c12b Tesk2 Lrrk2 Slc24a1 Serpini1 Slc35f6 Slc12a3 Vnn1 H2-Ab1 Cnr1 Sema6a Utp4 Il1rl1 Camta1
Pex11g Cct3 Zfp719 Pank1 Nup88 Ninj2 Ankmy2 Sf3a2 Slc16a11 Il11ra1 Ptk2b Mettl21a Uap1 Igsf8 Kif3a Agmo Cyp3a11 Zfy2 Reck Dennd11 Tjp2 Cldnd2 Bphl Prr12 Trip6
Rarg Psmd1 Zdhhc14 Adgrg4 Idh3a Septin1 Trpc4 5430401F13Rik Ttc21b Cct5 Mms19 Nfix Fzr1 Kpna2 Rpgr Cct6a Hddc2 Sipa1l1 Pld4 Dhrs1 Eif4g1 Per2 Dclk2 Ccdc178 Sec23b
Rgs18 Cmbl Phf20l1 Isyna1 Macf1 Zdhhc9 Ccdc171 Agfg1 Tuba1c Ces1c Snx12 Psme3 Mocs3 Xylb Aasdhppt Phactr3 Ceacam1 Nagpa Pmepa1 Or5m3b Eif2s2 Pde12 Cnot10 Gad1 Arhgap11a
Fam229b Lcn10 Pfkl Vps37d Radil Bicral Polr1a Als2cl Dlx1 Pfdn6 Vwa3a Cldn6 Ahdc1 Bzw1 Polq Arxes2 Ca8 Serpine2 Olah Tdg Tmem8b Prex2 Cfap299 Plk5 Hsd17b8
Calcr Cavin2 Cmtm5 Ralgps1 Hectd2 Ppp6c Ccdc89 Syt9 Kcnmb2 Nol4 Rogdi St6gal1 Tmed5 Zpr1 Ptpn1 Mgst1 Atp6v0e Rangap1 Akna Gpatch4 Or5ak25 Nhp2 Tmem94 Fstl5 Tmco4
Acot10 Mrps24 Ppp1r3g Nr3c1 Wdr43 Paqr7 Fgr Acsl5 Dnajb11 Tbx5 Dpp8 Ear10 Fbn2 Flt3l S1pr3 Pmm2 Azi2 Rrs1 Lonp2 Zfy1 Fn3k Hps4 Angptl4 Kcnj1 Spag8
Snx21 Ccnb1ip1 Trim72 Ifi205 Gstm4 Mapk10 Tcf19 Dgcr6 Bmal1 Zdhhc1 Plin2 Nifk Mast2 Kcne1 Pagr1a Orai3 Mybphl Ces1g Acsl6 Phf10 Alkbh8 Fam117b Sec16b Tm7sf2 Lonrf3
Ldha Tex12 Lrrc75b Sox15 Ttll3 Atp5if1 Mapk1ip1l Nlrc4 Ptx3 Eif5a Cfap68 Chrna7 Ifi204 Ppfibp2 Mpdz Xylt2 Lin7b Celf1 Edn2 Or5m3 Nrap Arid5b Urb2 Pno1 C1qtnf3
Or10j3 Snapc1 Lig1 Nap1l1 Zfp386 Tnfsf10 Zfp385c Naaladl2 Lmf1 Ces1b Tmem25 Rpl23 Mak16 Zcchc2 Slpi Aspa Nek11 Hmgb4 Emsy Ssh3 Alkbh7 Oscp1 Aldh5a1 Stard13 Rassf7
Zfp618 Lrba Fgd2 Cdh13 Kazald1 Poc1b Ccdc82 Or10ag57 Ctsf Ilrun Fam117a Smarcal1 Cpd Prnd Eif3j2 Irak3 Or8h10 Vars1 Maged2 Baiap3 Plekhh3 Prlr Fbp1 Ctnna2 Rsad2
Bpnt2 Asic1 Chd9 Lrmda Tnc Grid2 Tmem116 Usp36 Cpvl Crabp2 Xrn2 Pomt1 Neu1 Plekhg5 Plagl1 Eeig1 Wwc2 Rhbdl1 Erap1 Bmpr1b Larp4 Or8b12b Nynrin Rnaset2a Micu1
Myot Edil3 Ptpn11 Pnpla7 Per1 Dennd2d Foxj3 Sardh Ubash3b Nfil3 Cxcl17 Hipk2 Gatm Misp3 Inpp5j Cnst Rims2 Nadk Rabggta Tmprss7 Robo3 Synj1 Hfe Mrpl45 Abcf2
Hnrnpa3 Slc10a1 Arhgap33 Otor Uck2 Ppa1 Klhdc9 Mtor Ube2j1 Nop53 Zfp451 Islr Mrps34 Acot9 Or2f1b Iqsec2 Ercc6 Abcf1 Dse Elavl4 Npvf Atp13a3 Fam120a Ckap5 Pa2g4
Ago2 Hhat Bltp2 C1qtnf4 Gspt1 Or8h9 Cfap20 Tsr1 Dpy19l3 Stk17b Taf7l2 Amhr2 Chadl Cfap91 Eif3j1 Ifi211 Morf4l2 Cpne3 Pip4k2b Ltbp3 Aldh1a7 Atp2c1 Pld6 Ppard Tecr
Mturn Mcm2 Fam227b Prps1l3 Tmco5a Bzw2 Tcp11l1 Espn Pvr F11 Ece2 Slc36a1 Hcfc1r1 Faim2 Setd5 Abhd1 Col12a1 Cuta Parvg St3gal1 Map3k7 Acrbp Trip12 Ccr7 Sox12
Prrt2 Dhx58 Cyp3a44 Lyrm7 E2f3 Itprid1 Smyd3 Cd226 Camkk1 Iqsec1 Atmin Slc38a3 Atxn7 Pafah1b3 Bfsp1 Cnksr2 Nhlrc4 Acsl4 Acsf2 Chchd6 Kcne3 Nav2 Gng7 Elf2 Cyp7a1
Agtr1a Tet1 Aktip Cacnb2 Mrpl3 Dpm1 Ntmt1 Rpl3 Hemgn Pnpla8 Serpinf2 Ear6 Hsf4 Nnmt Lyrm9 Nrip1 Haao Bms1 Lyst Prps1 Prn Rhno1 Garin1b Tm4sf4 Zfp141
Cep76 Lsm12 Cnih3 Rpn1 Spaca9 Itga5 Nip7 Oser1 Edem2 Mt2 Ear2 Gtpbp4 Smim12 Eif2s1 Angptl1 Dnajc4 Azin2 Tatdn1 Rtn4r Lrrc49 Il1r1 Syne1 Galt Enam Mknk2
Bspry Ift27 Thra Commd1 Adgra2 Jam2 Stpg3 Nr3c2 Zbtb44 Nicn1 Jdp2 Fndc5 Aknad1 Tbccd1 Lonrf1 Slitrk6 Prodh2 Prr5l Ttll1 Ccar2 E2f6 Gna12 Ltv1 Slc11a1 Ugt2a2
Tnrc6a Acot11 Sec14l5 Qrfpr 6430571L13Rik Usp31 Mill1 Ngef Tmprss15 2310033P09Rik Chi3l1 Atp6v1g2 Sgf29 Slc16a12 Abhd14a Fat3 Glul Usb1 Tmem74b Epb41l1 Smo Zfp523 Upf3a Dmc1 Kmt2e
Sh2b1 Drd4 Homer2 Ddb2 Ldb1 Nprl2 Or10g9b Zfr Or8b12c Nthl1 Pdlim5 Zscan18 Ttc39c Grpel1 Or2f1 Gart Grik2 Sppl3 Dlx3 Aagab Rbfox1 Cyp3a41b Col26a1 Axin2 Mthfd2
Dnah17 Cpeb1 Ctdsp2 Ppm1j Or8h8 Lrrc17 Mndal Cdkl1 Tsen34 Glod4 Lypd6 Abhd14b Trmt6 H2ac25 Etf1 Abca5 Cyp3a41a Syncrip Vma22 Tmem143 Dock8 Ddx21 D430041D05Rik Stat3 Plekhj1
Magoh Aifm2 Sirt3 Armcx6 Adamts9 Mcl1 Hsd11b2 Zfp575 Foxo6 Wdr81 Yipf7 Nr1d2 Ceacam2 Ldhd Pkd1l2 Prnp Tspyl1 Cadps2 Tmcc2 Eps8l2 Pus7 Cpb2 Cyb5d2 Pdlim2 Dip2b
Nkain2 Setdb1 Or5ak24 Ptrh2 Gckr Ednrb Osgin2 Mctp1 Tm6sf1 Ttc8 Ccdc30 Ppil1 Eif3a Chst3 Ldaf1 Eef2 Tns4 Ccdc191 Golgb1 Tln2 Col5a2 Plekha3 Scn1a Ppig Ankrd6
Rab7b Col4a1 Xylt1 Tmie Lpcat3 Mcemp1 Ahctf1 H1f6 Smim10l2a Or10g9 Vim Commd1b Clec4e Gbe1 Per3 Tceanc Taf13 Themis Cys1 Ergic1 Cbx4 Mtmr11 Or10ag2 Parp2 Qrfprl
Srpx2 Vps45 Nrep Supv3l1 Plaat5 Herc6 Klhl2 Ccdc28b Ccdc28a Or10g7 Hnrnpab Chac2 2310034G01Rik Or13c9 Poli Nt5c2 Itga9 Tcp1 Golga5 Mia2 Arxes1 Agtr1b Grik4 Arfgap3 Foxs1
Uba7 Fcer1a Wdr46 Rab40b Mcm5 Nup214 Traip Styk1 Pkm Ubtfl1 Akr1d1 Mmp11 Bhlhe41 N4bp3 Lgsn Smarca2 Pom121 Sbk1 Accs Srgap3 Numa1 Prrt1 Fam98c Noxa1 Folh1
Kif21a Ear14 Umodl1 Pcdhb15 Tlr2 Pgap2 Gnl2 Cry2 Acox2 Sptssa Or10ag55 Aldh1a1 Ssb Btbd2 Tcea3 Slc7a1 Zfp1 Mthfd2l Erich5 Fabp4 Qprt Nab2 Prss12 Dvl2 Letm1
Hes1 Tfrc Bst1 Pum3 Rab26 Zfp821 Agps Abhd11 Gpld1 Mrto4 Hspa8 Satb1 Zc3h13 B4gat1 Btbd3 Ephx1 Sgms2 Tmem185a Esr1 Nqo2 Tfeb Serpinb8 Cdon Septin5 B020011L13Rik
Timm17a Uba6 Scrn2 Wwox Rbbp8 Sec62 Fmo1 C2 Slc24a5 Jund Rab3a Ctps1 Prr36 Tmod3 Hmgn3 Ehd1 Sla Zfp654 Ppp1r15a Nfe2l2 Rnase2a Sema5b Cmpk2 Mrpl54 Garnl3
Nus1 Rbm41 Oxr1 Arl13a Tcea2 Mapk4 Timp4 Fyn Marchf7 Txnrd1 Trak1 Ifit2 Aldob Cdc37l1 Akirin1 Ptprg Mon1b Hlf Entpd7 Ctps2 Art3 Ubr4 Gas2l3 Lamp5 Adar
Slc5a6 Acbd4 Pdzd7 Armcx1 Or8b12 Nmnat3 Nop14 Thnsl1 Slc27a1 Ywhag Tril Clcc1 Dnajc21 Zmym3 Or5ak23 Ces1h Sptan1 Cryba4 Arhgef7 Nif3l1 Sap130 Btbd8
